# positive regulation of piRNA transcription

Organism: Rattus norvegicus
Source: Gene Ontology annotations
Aspect: biological process
Evidence codes: ISO sequence orthology

Any process that increases the frequency, rate or extent of the synthesis of piRNA.

Genes annotated directly (1):
- Mybl1 (MYB proto-oncogene like 1): involved in, ISO

Identifier: GO:0140543
Parent terms: is a positive regulation of DNA-templated transcription; is a regulation of piRNA transcription
Regulates: positively regulates piRNA transcription
